# regulation of retrograde trans-synaptic signaling by endocanabinoid

Organism: Mus musculus
Source: Gene Ontology annotations
Aspect: biological process
Evidence codes: EXP inferred from experiment; IDA direct assay; IMP mutant phenotype

Any process that modulates the frequency, rate or extent of retrograde trans-synaptic signaling by an endocannabinoid.

Genes annotated directly (4):
- Abhd6 (abhydrolase domain containing 6): involved in, EXP (occurs in glutamatergic synapse; occurs in neocortex) PMID:20657592; IDA (occurs in glutamatergic synapse; occurs in neocortex) PMID:20657592
- Fabp5 (fatty acid binding protein 5, epidermal): involved in, IDA PMID:29531087
- Mgll (monoglyceride lipase): involved in, IDA (occurs in parallel fiber to Purkinje cell synapse) PMID:22783023; IDA (occurs in cerebellar climbing fiber to Purkinje cell synapse) PMID:22783023; IMP (occurs in parallel fiber to Purkinje cell synapse) PMID:22783023; IMP (occurs in cerebellar climbing fiber to Purkinje cell synapse) PMID:22783023
- Plcb1 (phospholipase C, beta 1): involved in, IDA (occurs in GABA-ergic synapse; occurs in hippocampal formation) PMID:15664177; IMP (occurs in GABA-ergic synapse; occurs in hippocampal formation) PMID:15664177

Identifier: GO:0099178
Parent terms: is a regulation of trans-synaptic signaling
Regulates: regulates retrograde trans-synaptic signaling by endocannabinoid
